LTN1
Homo sapiens, Enrichr library BioPlex 2017

Set type: proteins that physically interact with the named protein or belong to its complex
Resource: http://bioplex.hms.harvard.edu/

Genes (17):
- NPY2R (neuropeptide Y receptor Y2)
- ALDH3A2 (aldehyde dehydrogenase 3 family member A2)
- CA14 (carbonic anhydrase 14)
- CD244 (CD244 molecule)
- LAMP3 (lysosome associated membrane protein 3)
- KIR2DS2 (killer cell immunoglobulin like receptor, two Ig domains and short cytoplasmic tail 2)
- CD79B (CD79b molecule)
- DKKL1 (dickkopf like acrosomal protein 1)
- VASN (vasorin)
- FAM174A (family with sequence similarity 174 member A)
- CHRM3 (cholinergic receptor muscarinic 3)
- RNF19B (ring finger protein 19B)
- EPHA1 (EPH receptor A1)
- HLA-B (major histocompatibility complex, class I, B)
- SIGLECL1 (SIGLEC family like 1)
- B3GALT2 (beta-1,3-galactosyltransferase 2)
- TGOLN2 (trans-golgi network protein 2)
